# Z disc (GO:0030018)

Organism: Rattus norvegicus
Source: miEAA, GO Annotations indirect mature

microRNAs (7):
- rno-miR-1-3p
- rno-miR-133a-5p
- rno-miR-200a-3p
- rno-miR-24-3p
- rno-miR-30a-5p
- rno-miR-378a-3p
- rno-miR-499-5p
